PID_P53_DOWNSTREAM_PATHWAY
Rattus norvegicus, MSigDB C2, Enrichment Map gene sets

Note: members projected from human orthologs

Genes (117):
Mlh1, Bcl6, Bdkrb2, Gpx1, Smarca4, Casp6, Pycard, Fdxr, Nfya, Plk3, Cav1, Aifm2, Rchy1, Rb1, Cse1l, Apc, Casp1, Msh2, Tigar, Tp53, Mmp2, Tsc2, Hic1, Pou4f2, Serpine1,
E2f1, Col18a1, Fas, Bax, Atf3, Cdkn1a, Ppp1r13b, Serpinb5, Steap3, Dkk1, Rrm2b, Ddx5, Tp53inp1, Pms2, Ndrg1, Bnip3l, Sesn1, Bid, Drosha, Nfyc, Bcl2l14, Foxa1, Prdm1, Gadd45a, Met,
Irf5, Jun, Sfn, Bcl2a1, Ctsd, Spp1, Epha2, Taf9, Cd82, Htt, Tap1, Tp73, Bcl2l1, Pidd1, Kat2a, Vdr, Scn3b, Prkab1, Apaf1, Cebpz, Rnf144b, Tp63, Btg2, Sp1, Ccnk,
Tyrp1, Hgf, Prmt1, Carm1, Hdac2, Mcl1, Afp, Vcan, Crebbp, Perp, Nlrc4, Tada2b, Pml, Bcl2l2, Pcna, Ppm1j, Pcbp4, Bak1, Cx3cl1, Tp53bp2, Igfbp3, Tnfrsf10b, Egfr, Ccng1, Dgcr8,
Bcl2, Edn2, Ddit4, Gdf15, Tgfa, Sh2d1a, Mdm2, Zfp385a, Dusp1, Pten, Triap1, Trrap, E2f3, Nfyb, Lif, Ccnb1, Dusp5
